regulation of astrocyte differentiation
Sus scrofa, Gene Ontology annotations

Any process that modulates the frequency, rate or extent of astrocyte differentiation.

Identifier: GO:0048710
Parent terms: is a regulation of glial cell differentiation
Regulates: regulates astrocyte differentiation
Child terms with annotated genes: positive regulation of astrocyte differentiation (5); negative regulation of astrocyte differentiation (4); regulation of astrocyte activation (2)
Aspect: biological process
Evidence codes: IEA electronic annotation; ISS sequence or structural similarity

Genes annotated directly (2):
- EPHA4 (EPH receptor A4): involved in, IEA
- QKI (QKI, KH domain containing RNA binding): involved in, IEA; ISS

Further genes annotated to more specific terms (9):
- SERPINE2 (serpin family E member 2)
- HES1 (hes family bHLH transcription factor 1)
- BIN1 (bridging integrator 1)
- CLCF1 (cardiotrophin like cytokine factor 1)
- NOTCH1 (notch receptor 1)
- NR1D1 (nuclear receptor subfamily 1 group D member 1)
- HES5 (hes family bHLH transcription factor 5)
- TREM2 (triggering receptor expressed on myeloid cells 2)
- F2 (coagulation factor II, thrombin)
